Relations of Homo sapiens ZBED3 in MSigDB transcription factor motif sets, through Pathway Commons

ZBED3 has its expression controlled by VSX1.